# islet cell tumor

Organism: Homo sapiens
Source: Alliance of Genome Resources disease annotations
Evidence codes: IAGP association of genotype and phenotype; IEA electronic annotation; IEP expression pattern

A pancreatic cancer that is located in the pancreatic islet cells.

Associated genes (4):
- CDK4 (cyclin dependent kinase 4): marker, IEP PMID:22761470
- DAXX (death domain associated protein): implicated, IAGP PMID:21252315
- ATRX (ATRX chromatin remodeler): marker, IEP PMID:24148618
- PCSK1 (proprotein convertase subtilisin/kexin type 1): marker via orthology, IEA based on Pcsk1 (Rno)

Further genes annotated to more specific terms (9):
- CDK6 (cyclin dependent kinase 6)
- PGF (placental growth factor)
- IGF1R (insulin like growth factor 1 receptor)
- SLC2A2 (solute carrier family 2 member 2)
- MEN1 (menin 1)
- MGMT (O-6-methylguanine-DNA methyltransferase)
- MET (MET proto-oncogene, receptor tyrosine kinase)
- SSTR4 (somatostatin receptor 4)
- BTC (betacellulin)

Identifier: DOID:1799
Synonyms: endocrine pancreas cancer; islet cell neoplasm; islet cell tumour; islet of Langerhans tumor; malignant pancreatic endocrine tumor; malignant pancreatic endocrine tumour
Parent terms: is a neuroendocrine tumor; is a pancreatic cancer; is a Pancreatic Neoplasms
Child terms with annotated genes: pancreatic endocrine carcinoma (9); non-functioning pancreatic endocrine tumor (2)
